Organism: Rattus norvegicus
Source: Rat Genome Database disease ontology annotations
Evidence codes: ISO sequence orthology

Genes annotated directly (1):
- Bcor (BCL6 co-repressor): ISO from CTD PMID:26098867

Disease: clear cell sarcoma
A sarcoma that is characterized by solid nests and fascicles of tumor cells with clear cytoplasm and prominent nucleoli. It presents as a slow growing mass that especially affects tendons and aponeuroses and it is deeply situated.
Identifier: DOID:4233
Synonyms: adult soft part clear cell sarcoma; clear cell sarcoma of soft parts; clear cell sarcomas; malignant melanoma of soft parts; malignant melanoma of soft tissues
Parent terms: is a sarcoma; is a Connective Tissue Neoplasms
